Organism: Caenorhabditis elegans
Source: Gene Ontology annotations
Aspect: biological process
Evidence codes: IBA biological aspect of ancestor; IDA direct assay; IEA electronic annotation

Genes annotated directly (12):
- cps-6 (Endonuclease G, mitochondrial): involved in, IDA PMID:22223640
- crn-4 (3'-5' exonuclease crn-4): involved in, IDA PMID:18981218
- dbr-1 (Lariat debranching enzyme): involved in, IBA
- dcr-1 (Death-promoting deoxyribonuclease): involved in, IDA PMID:20223951
- dcs-1 (5'-(N(7)-methyl 5'-triphosphoguanosine)-;m7GpppX diphosphatase): involved in, IDA PMID:12871939; IDA PMID:15383679
- eri-1 (3'-5' exonuclease eri-1): involved in, IDA PMID:14961122
- F21D5.6 (Ribonuclease H2 subunit B wHTH domain-containing protein): involved in, IBA
- mtr-4 (mRNA transport homolog 4): involved in, IEA; IBA
- rnst-2 (Ribonuclease T2 protein rnst-2): involved in, IBA
- skih-2 (Helicase SKI2W): involved in, IEA
- ttc-37 (TPR_REGION domain-containing protein): involved in, IEA
- ZK1127.13 (Phage tail protein): involved in, IEA

Further genes annotated to more specific terms (119):
- ain-1 (ALG-1 INteracting protein)
- ain-2 (ALG-1)
- angl-1 (Endonuclease/exonuclease/phosphatase domain-containing protein)
- C23G10.2 (RutC family protein C23G10.2)
- C35D6.4 (C3H1-type domain-containing protein)
- C37H5.14 (Decapping nuclease)
- ccch-1 (C3H1-type domain-containing protein)
- ccch-2 (C3H1-type domain-containing protein)
- ccch-5 (C3H1-type domain-containing protein)
- ccf-1 (CCR4-NOT transcription complex subunit 7)
- ccr-4 (poly(A)-specific ribonuclease)
- cid-1 (4Fe-4S ferredoxin-type domain-containing protein)
- cri-3 (Conserved regulator of innate immunity protein 3)
- crn-1 (Flap endonuclease 1)
- crn-3 (Exosome complex component 10 homolog)
- crn-5 (Exosome complex component RRP46 homolog)
- dcap-1 (mRNA-decapping enzyme 1)
- dcap-2 (m7GpppN-mRNA hydrolase dcap-2)
- dct-13 (C3H1-type domain-containing protein)
- dis-3 (putative exosome complex exonuclease RRP44)
- disl-2 (DIS3-like exonuclease 2)
- dom-3 (Decapping nuclease dom-3)
- edc-3 (DFDF domain-containing protein)
- edc-4 (FHA domain-containing protein)
- elb-1 (Ubiquitin-like domain-containing protein)
- eol-1 (Decapping nuclease)
- exos-1 (Exosome complex component CSL4 homolog)
- exos-2 (Exosome complex component RRP4 homolog)
- exos-3 (Exosome complex component RRP40)
- exos-4.1 (Putative exosome complex component RRP41)
- exos-4.2 (Exoribonuclease phosphorolytic domain-containing protein)
- exos-7 (Ribosomal RNA-processing protein 42)
- exos-8 (Ribosomal RNA-processing protein 43)
- exos-9 (Exosome complex component RRP45)
- F07H5.10 (Decapping nuclease)
- F10E7.5 (Ribosome assembly factor mrt4)
- F33D11.10 (RNA helicase)
- F38C2.7 (C3H1-type domain-containing protein)
- F43E2.1 (Poly(A) RNA polymerase mitochondrial-like central palm domain-containing protein)
- F43H9.3 (Poly(A) RNA polymerase mitochondrial-like central palm domain-containing protein)
- gla-3 (C3H1-type domain-containing protein)
- gld-4 (Poly(A) RNA polymerase gld-4)
- hel-1 (Spliceosome RNA helicase DDX39B homolog)
- ints-1 (Integrator complex subunit 1 RPB2-binding domain-containing protein)
- ints-2 (INTegrator complex Subunit homolog)
- ints-4 (Integrator complex subunit 4/Protein SIEL C-terminal Ig-like domain-containing protein)
- ints-7 (Integrator complex subunit 7)
- K12D12.5 (RNase H domain-containing protein)
- let-711 (CCR4-NOT transcription complex subunit let-711)
- lin-41 (Protein lin-41)
- lsm-1 (U6 snRNA-associated Sm-like protein LSm1)
- lsm-4 (putative U6 snRNA-associated Sm-like protein LSm4)
- lsm-7 (U6 snRNA-associated Sm-like protein LSm7)
- M01G12.14 (Decapping nuclease)
- M01G12.7 (Decapping nuclease)
- M01G12.9 (Decapping nuclease)
- mag-1 (Protein mago nashi homolog)
- mex-1 (C3H1-type domain-containing protein)
- mex-5 (Zinc finger protein mex-5)
- mex-6 (Zinc finger protein mex-6)
- moe-3 (CCCH-type zinc finger protein moe-3)
- ncbp-1 (Nuclear cap-binding protein subunit 1)
- ncbp-2 (Nuclear cap-binding protein subunit 2)
- ntl-11 (CCR4-NOT transcription complex subunit 11;uncharacterized protein)
- ntl-2.1 (NOT2/NOT3/NOT5 C-terminal domain-containing protein)
- ntl-2.2 (NOT2/NOT3/NOT5 C-terminal domain-containing protein)
- ntl-3 (NOT2/NOT3/NOT5 C-terminal domain-containing protein;Not3 domain-containing protein)
- ntl-4 (CCR4-NOT transcription complex subunit 4)
- ntl-9 (CCR4-NOT transcription complex subunit 9)
- oma-1 (CCCH-type zinc finger protein oma-1)
- oma-2 (CCCH-type zinc finger protein oma-2)
- paml-2 (EGF-like domain-containing protein)
- panl-2 (PolyA-specific ribonuclease subunit panl-2)
- panl-3 (PAN2-PAN3 deadenylation complex subunit PAN3)
- parn-1 (3'-5' exoribonuclease parn-1)
- patr-1 (Protein PAT1 homolog 1)
- paxt-1 (Partner of xrn-2 protein 1)
- pde-12 (Endonuclease/exonuclease/phosphatase domain-containing protein)
- pelo-1 (Protein pelota homolog)
- pie-1 (Pharynx and intestine in excess protein 1)
- pnpt-1 (polyribonucleotide nucleotidyltransferase)
- pos-1 (RNA-binding protein pos-1)
- prp-19 (Pre-mRNA-processing factor 19)
- puf-6 (Pumilio domain-containing protein 6)
- puf-9 (PUM-HD domain-containing protein)
- pup-2 (PAP-associated domain-containing protein)
- rde-3 (PAP-associated domain-containing protein)
- rle-1 (Regulation of longevity by E3 ubiquitin-protein ligase)
- rnh-1.0 (Ribonuclease H1;ribonuclease H)
- rnh-1.1 (ribonuclease H)
- rnh-1.2 (ribonuclease H)
- rnh-1.3 (RNase H type-1 domain-containing protein)
- rnp-4 (RNA-binding protein rnp-4)
- smg-1 (Serine/threonine-protein kinase smg-1)
- smg-2 (Regulator of nonsense transcripts 1)
- smg-3 (MIF4G domain-containing protein)
- smg-4 (UPF3 domain-containing protein)
- smg-5 (PIN domain-containing protein)
- smg-6 (PIN domain-containing protein;PINc domain-containing protein)
- smg-8 (Nonsense-mediated mRNA decay factor SMG8)
- smg-9 (Nonsense-mediated mRNA decay factor SMG9)
- smgl-1 (Neuroblastoma-amplified sequence)
- smgl-2 (ATP-dependent RNA helicase DHX34)
- sup-46 (RRM domain-containing protein)
- T09F3.4 (39S ribosomal protein L22, mitochondrial)
- T09F3.5 (RNase H type-1 domain-containing protein)
- tiar-1 (Cytotoxic granule-associated RNA binding protein tiar-1;RRM domain-containing protein)
- tiar-2 (RRM domain-containing protein)
- tsn-1 (Staphylococcal nuclease domain-containing protein 1)
- usip-1 (U6 snRNA-specific terminal uridylyltransferase)
- xrn-1 (5'-3' exoribonuclease 1)
- xrn-2 (5'-3' exoribonuclease 2 homolog)
- Y116A8C.19 (C3H1-type domain-containing protein)
- Y116A8C.20 (C3H1-type domain-containing protein)
- Y47H10A.3 (Decapping nuclease)
- Y47H10A.4 (Decapping nuclease)
- Y47H10A.5 (Decapping nuclease)
- Y60A9.3 (C3H1-type domain-containing protein)
- ZK1248.15 (WW domain-containing protein)

GO term: RNA catabolic process
The chemical reactions and pathways resulting in the breakdown of RNA, ribonucleic acid, one of the two main type of nucleic acid, consisting of a long, unbranched macromolecule formed from ribonucleotides joined in 3',5'-phosphodiester linkage.
Identifier: GO:0006401
Synonyms: RNA breakdown; RNA catabolism; RNA degradation
Parent terms: is a RNA metabolic process; is a nucleic acid catabolic process
Child terms with annotated genes: mitochondrial RNA catabolic process (3); mRNA catabolic process (105); miRNA catabolic process (4); rRNA catabolic process (8); snRNA catabolic process (1); sno(s)RNA catabolic process (1); tRNA decay (6); DNA replication, removal of RNA primer (8); polyadenylation-dependent RNA catabolic process (1); RNA surveillance (24); CUT catabolic process (3)
